Curated Gene Ontology annotations of one organism
Evidence codes: ISS sequence or structural similarity

mitochondrial inner membrane (cellular component, GO:0005743)
- MT-CYB (Cytochrome b): located in, ISS

Organism: Ctenomys frater
